Set: synaptic vesicle docking
Species: Homo sapiens
Database: Harmonizome dataset GO Biological Process Annotations 2025
Description: The initial attachment of a synaptic vesicle membrane to the presynaptic membrane, mediated by proteins protruding from the membrane of the synaptic vesicle and the target membrane. (Gene Ontology, GO_0016081)
Link: http://amigo.geneontology.org/amigo/term/GO:0016081
Set type: biological process
Association: gene-biological process associations from curated gene annotations
Measurement: association by literature curation

Genes (10):
BLOC1S6, RIMS1, RIMS2, RIMS3, SNAP25, SNPH, STX1B, UNC13A, UNC13B, UNC13C
